dopamine uptake involved in synaptic transmission
Bos taurus, Gene Ontology annotations

The directed movement of dopamine into a presynaptic neuron or glial cell. In this context, dopamine is a catecholamine neurotransmitter and a metabolic precursor of noradrenaline and adrenaline.

Identifier: GO:0051583
Synonyms: dopamine import involved in synaptic transmission; dopamine reuptake involved in synaptic transmission
Parent terms: is a dopamine uptake; is a neurotransmitter reuptake; part of synaptic transmission, dopaminergic
Aspect: biological process
Evidence codes: IBA biological aspect of ancestor

Genes annotated directly (1):
- SLC6A2 (solute carrier family 6 member 2): involved in, IBA
